Organism: Xenopus laevis
Source: Gene Ontology annotations
Aspect: molecular function
Evidence codes: IEA electronic annotation; ISS sequence or structural similarity

Genes annotated directly (2):
- kat7.L (lysine acetyltransferase 7 L homeolog): enables, IEA
- meaf6.S (MYST/Esa1-associated factor 6 S homeolog): contributes to, ISS

GO term: histone H3K14 acetyltransferase activity
Catalysis of the reaction: acetyl-CoA + histone H3 L-lysine (position 14) = CoA + histone H3 N6-acetyl-L-lysine (position 14).
Identifier: GO:0036408
Synonyms: histone acetylase activity (H3-K14 specific); histone acetyltransferase activity (H3-K14 specific); histone H3-K14 acetyltransferase activity; histone lysine N-acetyltransferase activity (H3-K14 specific)
Parent terms: is a histone H3 acetyltransferase activity
